Organism: Homo sapiens
Source: Harmonizome dataset MiRTarBase microRNA Targets
Set type: microRNA
Association: target gene-microRNA associations from low-throughput or high-throughput microRNA targeting studies
Measurement: association by data aggregation

Genes (498):
RBPMS, CDK7, DCPH1, SACS, PPP4C, SENP2, PUDP, SLC61A1, TMEM164, C19orf53, PIGC, GALNT2, VAMP3, PABPC4, RGS19, MIR671, SIGMAR1, H2AC6, ERO1A, H2BC4, CNIH1, ABT1, PALMD, OSMR, PSMD11,
TAF5L, ABCC1, TCIM, PLCXD1, H2BC13, MED6, WNT10B, ABCC5, KLF10, PRKAA2, NNMT, SCHIP1, PGRMC1, RNF13, SOX4, IMP4, B4GALT3, DIDO1, SNAP23, SMAD7, CCL5, PPAT, ITGB3, WDR33, E2F4,
MBNL2, PROSER1, ACKR3, ZFX, CAP1, PGAP6, SPRY1, MAST4, FZD3, CHPF2, H2BC10, IER3, PLAGL1, CAPN15, ZBTB24, FNDC3B, ACTL8, SPARCL1, DENND1A, SORD, ARID1A, TGFBR1, IL13, LGR4, NEK3,
SNX5, RABGGTB, POLR1D, TTI1, BCL9, SUV39H1, FADS3, PLK2, ZNF74, S100A8, FGD6, IGF2BP2, ZMPSTE24, KCTD14, ARCN1, ARHGAP28, ITGA5, IL6, GDAP2, DUSP9, NELFCD, H2BC18, MTUS1, NARF, EZH2,
TARBP2, KPNA6, ATP13A3, RNF111, TUSC2, ZNF200, E2F2, TENT5C, TAF1D, GNG5, CNNM4, DICER1, C1GALT1, RGS16, DOCK5, PLAG1, NRBF2, CHD7, ECM2, CRKL, PALM2AKAP2, BIN3, PIK3C3, NFKB2, ALKBH1,
RBM19, ZBTB39, H4C15, PDSS1, ZDHHC3, ROR1, TIMM13, HMGA2, ZFP36L1, CDKN1B, ZFHX3, GATAD2A, TRAM2, NME6, SNRPA1, SGMS1, VGLL3, HBEGF, VPS33A, FLAD1, NDUFAF3, URB2, MAGEA2, PHKA1, NUP98,
TFPI, DOCK4, STEAP3, CCNF, IFNAR1, CDKN2B, THOC5, H2BC7, RB1CC1, PARP12, SCG2, P2RX5, CDKAL1, TMEM131L, SLC7A6, SERP1, ADAMTS5, CRYBG1, SEC24B, MRTO4, ADGRG1, TTLL4, CRTAP, ASCC3, ANKRD11,
ARSJ, SLC19A2, ZFAND3, COLGALT1, YIPF1, MAGEA2B, RNF44, PRRC2C, UTP25, ZNF281, CLINT1, TMEM45A, TRAF1, CANT1, THBS1, TPST2, RRP1B, MYC, VAV3, TMEM38B, RAPGEF4, MRS2, MIEF1, CA9, ZNF473,
COQ10B, CHML, ATP7B, XK, GPR37, NCOA3, MOB3B, NAA15, PRDM4, CHST11, AVEN, COA1, IQCB1, WBP11, ESRP2, CEMIP2, PHACTR4, WDR74, TIMM17B, RASSF9, MTF2, CHRNB1, JAG1, RAB30, SUPV3L1,
POLR3E, H2BC6, SLC25A13, MTPAP, UST, HK2, TXLNG, TBC1D30, SLC2A14, H2BC12, SNORA25, SEMA3G, HEG1, GLMN, BMP2K, XPO4, TEX10, H2BC17, ASMTL, A2M, POM121, RETREG3, RND3, CLUH, RASAL2,
IL6R, ADA, POU2F1, CLP1, DDX10, ACADM, TNFSF10, GABRE, ALG3, ZBTB10, WARS2, H2BC5, FNDC3A, TSC22D2, CEBPD, H1-2, GAPVD1, LIFR, DTX4, SLC20A1, AK2, COX10, SRGAP2, H2BC9, COG5,
PLOD2, NIPSNAP1, NAV2, AMMECR1, PLAGL2, FOXO1, SLC25A32, H2BC20P, PNRC1, LMO7, CDC42BPA, TNFSF9, GNG5B, PXDN, STC2, PPAN, DENND2B, HSPB7, IMPDH1, EIF2S3, ZKSCAN8, TET3, PCTP, ATG9A, JMJD4,
BFAR, CBX5, PLPP3, EIF3J, TES, MRPS2, OSBPL10, AKR1C3, TRAF3IP2, ZBED4, GCNT2, SNX24, POM121C, RIPK2, LPCAT3, CDC23, DHX57, TBC1D4, USP3, BIRC3, RPS6KB2, MAPRE1, GPN1, KCNJ15, TMEM147,
E2F1, PICALM, RPS6KB1, NRAS, SLC35D2, IP6K2, SEC31A, SMUG1, CTSC, SINHCAF, UTP20, CYB5R3, H3C4, TFAP2A, CCNA2, PDHB, PPRC1, ARRB1, THAP12, IFNGR1, HIVEP1, MED13L, DPAGT1, PMAIP1, GNPTAB,
SLC5A6, FAS, MACIR, EIF4E2, SLC2A3, MYLK3, SERTAD2, ZNF267, TEAD4, AGPS, H2BC11, VPS54, PSME4, ICAM1, MEAK7, OGA, KCTD5, LEPROTL1, NLE1, SMARCC1, MAGEA6, IRS2, SLC35F2, LRFN4, TLCD3A,
CDKN1A, MPL, ZFAND5, MIOS, GRPEL1, NUAK2, TNS1, GMPR2, KLF3, RPAP1, NPR3, CCNJ, TRIB1, CDC25A, DOLK, INHBE, MED8, MMACHC, CALCB, MED24, USP10, SEMA3C, TAB2, MEIS1, AHR,
ADGRE2, C3, CHRNA9, ARID3A, ADCY9, REL, H4C8, TMEM41B, MAGEB2, DIPK1A, H2BC8, RHOBTB3, MITF, LAMC1, EGLN3, IFI16, SLC16A3, PPT2, NFIL3, ZNF573, OLR1, SLC17A5, IL32, CFB, ZNF202,
CHST3, AKR1B10, HMGA1, TNFRSF21, SYNGR2, SMARCA4, VANGL1, PDCD11, HNRNPDL, BTBD3, MYBBP1A, CD46, CPA4, LTBR, TEAD1, USP36, H2AC11, SOCS4, AASDHPPT, FKBP3, ASAP1, HMMR, SOAT1, STK17B, MLXIP,
CDK17, C10orf88, CHD1, DBF4, CNOT4, KLF13, SNRPC, ABCF1, NOLC1, SLC19A3, ALG8, MKNK2, GATA6, ERGIC2, GNA12, MCAT, CPOX, TNFRSF9, UBE2D3, CHD4, ATP6V1G1, NR2F6, COIL, RTCA, TWNK,
CDC34, YOD1, BTN2A1, OXA1L, NREP, H4C14, BAZ1A, PTTG1IP, DYRK2, DUSP10, RHBDF2, CXCL2, TAF5, FRMD4B, E2F6, PUS1, WDR73, MRPL12, NKAPD1, PPARGC1A, FZD10, TCERG1, LRIG1

Gene list: hsa-miR-98-5p
Link: http://mirtarbase.mbc.nctu.edu.tw/php/detail.php?mirtid=MIRT001124
